Regulator: Alx4 (aristaless-like homeobox 4)
Species: Mus musculus
Database: RegNetwork

Targets (32):
Pax3, Foxa1, Hoxb13, Shh, Hoxd12, Ldb1, Hoxa10, Cdx1, Otx2, Hoxd13, Mixl1, Dlx2, Hoxc4, Tbx21, Tle6, Pou4f2, Hoxa11, Foxh1, Ercc8, Cdx2, Dlx1, Sox2, Med16, Dlx5, Rax,
Alx4, Lmx1b, Sox15, Pou3f4, Prrx1, Gtf3c1, Cdx4
